Rubella virus strain RN-UK86: curated Gene Ontology annotations
Source: UniProt-GOA
Evidence codes: ISS sequence or structural similarity

host cell Golgi membrane (cellular component, GO:0044178)
- Q8VA10 (Structural polyprotein): located in, ISS

host cell cytoplasm (cellular component, GO:0030430)
- Q8BCR0 (Non-structural polyprotein p200): located in, ISS

host cell membrane (cellular component, GO:0033644)
- Q8BCR0: located in, ISS

host cell mitochondrion (cellular component, GO:0033650)
- Q8VA10: located in, ISS

virion membrane (cellular component, GO:0055036)
- Q8VA10: located in, ISS

5'-3' RNA polymerase activity (molecular function, GO:0034062)
- Q8BCR0: enables, ISS

ATP hydrolysis activity (molecular function, GO:0016887)
- Q8BCR0: enables, ISS

ribonucleoside triphosphate phosphatase activity (molecular function, GO:0017111)
- Q8BCR0: enables, ISS
